Organism: Homo sapiens
Source: DISEASES (Jensen lab), experiments channel; confidence from 1 to 5
Further genes annotated only to more specific terms: 690

Genes annotated directly: confidence 1, TIGA (208):
AAMP, ABRAXAS2, ACAP3, ACHE, ACTL6B, ACTN1, ADAD1, ADAM15, ARHGEF2, ATG4B, ATP2A1, ATXN2, ATXN2L, AUH, AURKAIP1, B3GALT6, BCL9L, BLM, BLTP1, BOK, BORCS5, BRAP, BRD2, BRDT, BTBD8,
C1orf74, C1QTNF12, C6orf132, C7orf33, CATIP, CCDC181, CCND3, CCNL2, CD226, CDKN2A, CDKN2B, CDYL2, CERKL, CFTR, CHP2, CISD1, CKS1B, CMIP, COMMD7, CPTP, CREBL2, CRLS1, CRTC3, CTH, CTIF,
CUL1, CXCL3, CXCL5, CXCR5, DAGLB, DCST1, DCST2, DDX6, DNMT3B, DOK6, DUSP13B, DUSP16, DUSP29, DVL1, EDN3, EEF1AKMT2, EFCAB8, EIF3C, ENDOU, EPHX4, EPO, ERBB2, EZH2, F5, FAM171B,
FAM53B, FARP2, FCAR, FERMT1, FLAD1, FOS, FOXP1, FOXR1, FUCA2, GIGYF1, GNB2, GON4L, GPBAR1, GRB7, GRID2IP, GSDMC, HCK, HDAC7, HHEX, HLA-DMA, HLA-DMB, HLA-DOA, HLA-DPA1, HLA-DPB1, HSD11B1,
IMPG2, INTS11, INTS15, IQGAP1, IRF6, ITGA4, ITGB6, KAT6B, KCNN3, KDELR2, KHDC4, KIF11, KIR2DL1, KIR2DL4, KIR3DL1, KIR3DL2, LENEP, LITAF, LRRN4, LTV1, LY75, MAP3K8, MAPRE1, MIEN1, MRPL20,
MRPS27, MTAP, MTPAP, MXRA8, NCR1, NLRP2, NLRP7, NPIPB9, OR5B21, PBXIP1, PEX3, PF4, PGAP3, PHACTR2, PLA2R1, PLAGL2, PLCG2, PMVK, PNKD, PNMT, POFUT1, POP7, PPBP, PPM1G, PRKCB,
PTCD2, PUSL1, PYGO2, RABEP2, RAPGEF3, RBPJ, RIT1, RTTN, RXFP4, SAMD8, SCNN1D, SDF4, SELP, SENP7, SETSIP, SH2B1, SHC1, SLC11A1, SLC12A9, SLC19A2, SLC48A1, SMAD7, SNN, SPATA31H1, SPRED2,
SPRY4, SRRT, ST7, STARD3, STK25, SYT11, TAB1, TAF8, TAS1R3, TCAP, TFR2, THAP4, TM9SF4, TMBIM1, TMED10, TNFRSF4, TRAF3IP3, TRIP6, TUFM, TXNDC11, UBE2D1, UBE2J2, UBLCP1, UFSP1, UPK2,
UTP25, WNT2, ZBTB7B, ZDHHC4, ZNF366, ZNF512, ZNF831, ZPBP

Genes annotated directly: confidence 2, TIGA (79):
- THEM5 (thioesterase superfamily member 5)
- TMEM132A (transmembrane protein 132A)
- RGS14 (regulator of G protein signaling 14)
- GPR18 (G protein-coupled receptor 18)
- C2CD4D (C2 calcium dependent domain containing 4D)
- MTMR3 (myotubularin related protein 3)
- UBAC2 (UBA domain containing 2)
- ICAM5 (intercellular adhesion molecule 5)
- LPXN (leupaxin)
- LINGO4 (leucine rich repeat and Ig domain containing 4)
- SLC15A3 (solute carrier family 15 member 3)
- ICAM4 (intercellular adhesion molecule 4 (Landsteiner-Wiener blood group))
- CENPO (centromere protein O)
- RIIAD1 (regulatory subunit of type II PKA R-subunit domain containing 1)
- EPHB4 (EPH receptor B4)
- RAB24 (RAB24, member RAS oncogene family)
- TNFRSF6B (TNF receptor superfamily member 6b)
- STMN3 (stathmin 3)
- RORC (RAR related orphan receptor C)
- NCKIPSD (NCK interacting protein with SH3 domain)
- STAT4 (signal transducer and activator of transcription 4)
- NSD1 (nuclear receptor binding SET domain protein 1)
- PRR7 (proline rich 7, synaptic)
- THEM4 (thioesterase superfamily member 4)
- HORMAD2 (HORMA domain containing 2)
- SULT1A1 (sulfotransferase family 1A member 1)
- OAZ3 (ornithine decarboxylase antizyme 3)
- LRP3 (LDL receptor related protein 3)
- IL12B (interleukin 12B)
- TMEM89 (transmembrane protein 89)
- MRPL9 (mitochondrial ribosomal protein L9)
- DNAJC27 (DnaJ heat shock protein family (Hsp40) member C27)
- F12 (coagulation factor XII)
- STAT1 (signal transducer and activator of transcription 1)
- LMAN2 (lectin, mannose binding 2)
- TMEM191C (transmembrane protein 191C)
- KEAP1 (kelch like ECH associated protein 1)
- UQCRC1 (ubiquinol-cytochrome c reductase core protein 1)
- SLC2A4RG (SLC2A4 regulator)
- ZBTB46 (zinc finger and BTB domain containing 46)
- CEBPA (CCAAT enhancer binding protein alpha)
- TSPAN14 (tetraspanin 14)
- OSMR (oncostatin M receptor)
- PRELID1 (PRELI domain containing 1)
- IP6K2 (inositol hexakisphosphate kinase 2)
- RTEL1 (regulator of telomere elongation helicase 1)
- CD5 (CD5 molecule)
- ZFP91 (ZFP91 zinc finger protein, atypical E3 ubiquitin ligase)
- ZAN (zonadhesin)
- PRXL2A (peroxiredoxin like 2A)
- WDR88 (WD repeat domain 88)
- CD6 (CD6 molecule)
- GMEB2 (glucocorticoid modulatory element binding protein 2)
- MRPL4 (mitochondrial ribosomal protein L4)
- DBN1 (drebrin 1)
- SH2D4B (SH2 domain containing 4B)
- ICAM1 (intercellular adhesion molecule 1)
- PFKFB4 (6-phosphofructo-2-kinase/fructose-2,6-biphosphatase 4)
- LIME1 (Lck interacting transmembrane adaptor 1)
- UCN2 (urocortin 2)
- MXD3 (MAX dimerization protein 3)
- SLC26A6 (solute carrier family 26 member 6)
- ARFRP1 (ARF related protein 1)
- GRK6 (G protein-coupled receptor kinase 6)
- SLC7A10 (solute carrier family 7 member 10)
- CNTF (ciliary neurotrophic factor)
- SLC34A1 (solute carrier family 34 member 1)
- SULT1A2 (sulfotransferase family 1A member 2)
- ADCY3 (adenylate cyclase 3)
- CELSR3 (cadherin EGF LAG seven-pass G-type receptor 3)
- TDRKH (tudor and KH domain containing)
- TMEM109 (transmembrane protein 109)
- GLYAT (glycine-N-acyltransferase)
- MMP9 (matrix metallopeptidase 9)
- RICTOR (RPTOR independent companion of MTOR complex 2)
- COL7A1 (collagen type VII alpha 1 chain)
- GPR183 (G protein-coupled receptor 183)
- ZGPAT (zinc finger CCCH-type and G-patch domain containing)
- PFN3 (profilin 3)

Term: inflammatory bowel disease
An intestinal disease characterized by inflammation located in all parts of digestive tract.
Identifier: DOID:0050589
Synonyms: inflammatory bowel diseases
Parent terms: is a gastroenteritis; is a intestinal disease
Child terms with annotated genes: colitis (473); Crohn's disease (611)
